GTPase complex
Homo sapiens, Gene Ontology annotations

A protein complex which is capable of GTPase activity.

Identifier: GO:1905360
Parent terms: is a catalytic complex
Child terms with annotated genes: heterotrimeric G-protein complex (36); Gtr1-Gtr2 GTPase complex (4)
Aspect: cellular component
Evidence codes: IPI physical interaction

Genes annotated directly (5):
- HRAS (HRas proto-oncogene, GTPase): part of, IPI PMID:25695162
- RAB3GAP1 (RAB3 GTPase activating protein catalytic subunit 1): part of, IPI PMID:39779760
- SOS1 (SOS Ras/Rac guanine nucleotide exchange factor 1): part of, IPI PMID:25695162; IPI PMID:39043660
- KRAS (KRas proto-oncogene, GTPase): part of, IPI PMID:39043660
- RAB3GAP2 (RAB3 GTPase activating non-catalytic protein subunit 2): part of, IPI PMID:39779760

Further genes annotated to more specific terms (40):
GNA11, GNA12, GNA13, GNA14, GNA15, GNAI1, GNAI2, GNAI3, GNAL, GNAO1, GNAQ, GNAS, GNAT1, GNAT2, GNAT3, GNAZ, GNB1, GNB2, GNB3, GNB4, GNB5, GNG10, GNG11, GNG12, GNG13,
GNG14, GNG2, GNG3, GNG4, GNG5, GNG5B, GNG7, GNG8, GNGT1, GNGT2, GPR88, RRAGA, RRAGB, RRAGC, RRAGD
